ESR1 (estrogen receptor 1) (part 5 of 6)
Homo sapiens, TFLink, small- and large-scale evidence

Targets, continued:
PAG1, ZC3H12A, KANSL1, AP5S1, KLHL41, TALDO1, EME1, CLDN24, APELA, CYP11B2, LRRC57, SLC25A20, CRACDL, MYLK3, ATN1, ZNF134, WDFY2, GPR3, EPCIP, IGF1, SPACA6, TRAJ37, TRBV7-3, MMP21, CIMAP2,
DLGAP2, ACY1, ZNF768, RND2, PPP2R1A, XPO5, SLC45A3, HDX, TRAV2, ZNF438, PIP4K2B, TMEM63B, RAB37, MAP3K6, PDRG1, SRA1, FXYD2, ZNF692, PCNX2, ULBP3, GEMIN2, CAMK2D, FAM43B, ZBTB24, CCL13,
OPN3, ARHGEF37, RAD54L, ECI1, ACOT12, ICE1, TMEM239, PALLD, RSPO3, GNL1, AZI2, MLLT6, BTBD19, HNRNPL, SLC15A2, ZFTRAF1, UBE2L3, HIC1, HLA-DQA1, FETUB, CEP170, CRISP1, SLFN12, SMPDL3A, RIMBP2,
MCM4, ARHGAP32, EPHB2, TMEM156, TINAG, KRTAP10-2, MFAP2, VSX1, FBLL1, FOXP2, DEPDC1, TCEAL7, THSD4, TBL2, OR2G6, MRPL55, S100A6, ZFAND2A, CMAS, HSF2BP, DNAJC5, KLHDC10, SOST, CPSF6, ATOH7,
STAMBP, KIAA1586, LOC402624, AMDHD1, FBXO8, NUDT17, OCSTAMP, SPPL2C, METTL5, MICB, CTNNBIP1, NECAB1, ODAM, MICAL2, SDR42E2, AACS, EPHA8, INAFM2, ATP1B3, PCDHGA5, MRTO4, VEGFA, PRPSAP1, NUS1, SLX9,
GLI3, CAND2, VHLL, HDC, PCID2, MTX1, CADPS, AMH, METTL2A, ADAM7, PPIP5K2, FRRS1, EYA1, ANKK1, GJE1, TRBJ1-1, LRRC14, CD3G, ATP10B, RABEPK, CTLA4, RNF215, ABCA1, KRTCAP3, ARID2,
CERT1, ZCCHC2, SLCO2A1, WFDC13, CARS2, CHRM1, KCNK5, PDE12, CFAP96, MOB2, LYPLA2, ZBTB12, DNAAF2, GPER1, INO80D, SERTAD3, MSTO1, IGSF22, RPLP2, VASH1, SEC22A, DLG2, ARHGEF11, GOLGA4, C11orf86,
TMEM256, CHCHD1, NSMCE1, KRABD3, ACTC1, GPR119, SYCP3, ARHGEF10, STYXL2, GRK1, AKR7A3, KDSR, OR14J1, CLPTM1L, ZAR1L, PTPRN, TMEM250, MMP7, GAL, DNAJC7, KMO, JAKMIP2, CDA, RPS26, FAM120C,
ARAP1, C2orf72, FOXC1, BCL7B, SHC4, RPRM, ELOA3DP, MTRNR2L10, SGPL1, DERPC, ADSS1, RBM19, UTP4, ZNF677, BAG4, THEM5, AQP7, SYMPK, FRMPD3, C16orf86, TMX1, SLC13A1, TSPAN16, TLR7, GFRA4,
STMN1, ZNF684, TGIF2-RAB5IF, IYD, ZSWIM8, GDF15, TMEM177, AIM2, FES, SPATA24, THNSL1, CAMKK1, ZDHHC1, BLCAP, SPINT3, SRSF5, MIEF1, AIRE, LAPTM4A, MOS, CGB7, SMOX, CCDC28A-AS1, STX19, KASH5,
RAB33A, CD2AP, SPRR1B, KLRB1, RBM45, ERCC3, MRPL4, STK32A, BORCS7-ASMT, ASPHD2, ABHD4, ACCSL, LCK, ZNF215, ZNF611, VBP1, BORCS6, NPHP3, FXYD3, GSC, C1orf232, CKAP2L, TRMT44, ZNF518B, SUSD5,
YPEL4, CD27, WNK4, GPIHBP1, ARHGEF16, ZER1, RBM10, BACH2, ATP5MGL, CA7, PAGR1, MAFK, TOB1, STAG3, GLRX5, SLC7A14, SMS, CEACAM5, ZNF490, FSHR, LIPG, SLC16A11, SENP7, DDRGK1, IGHV1-2,
PAGE4, ARF5, TSPYL6, CRY1, ENY2, TMEM272, IGLV3-32, VAV3, LDHA, PCCA, INKA1, NAXE, HECTD3, CPB2, TMPRSS11F, TUB, P4HA2, OSTM1, H1-10, MAL2, CABCOCO1, DUXA, SNX24, SH2B2, ADAMTS7,
ARL8B, PRIM1, DKFZp313A047, H2BC21, CRYGD, YIPF5, USP14, ETV4, GPT, SBSN, RNF2, CLK1, KANSL2, SLA2, SNTG2, CRB3, STOML2, HSPA8, FAM133A, DEFB124, LBH, CNN2, IFNB1, PPP3CB, EMILIN1,
CEP19, C11orf68, LAMP5, MTHFSD, QRFP, PSTK, RUVBL1, IGHV7-4-1, RRAGA, FUNDC2, DSC2, KCNH2, GEM, RBP4, PCDHGB5, TBC1D32, OR9A2, PPP1R17, EPS8L2, ALDH1A3, KRT17, ALG13, TAAR8, IL17F, ATR,
MED17, DDAH2, WFIKKN2, MEIOC, PLN, ZDHHC22, ANKRD60, PKD2L1, HLA-DQA2, PAIP1, CNKSR1, LGALS8, PLAC8, TPSB2, PCK1, TRPV2, GATAD1, SLC29A3, SDC3, COPS6, TMEM231, CHRNB2, IGHV3-53, AIFM1, USE1,
PTPN2, PITPNM2, ZNF66, HSBP1, CSE1L, LAMB2, UROC1, GYG1, FAM218A, BBS9, GAR1, ITGB3BP, C1orf56, EEF2KMT, SV2C, IQCM, SPTAN1, CYP4X1, L3HYPDH, P4HB, INCENP, TEX19, TM9SF4, ANKRD33, GALNTL6,
TGM5, TRAF3, FAM20C, C5orf58, ECD, UXT, PRRC2A, TRIM44, NTPCR, NCOR1, MED13, ZC3H8, GSTT4, HIPK2, AATF, ARHGAP11B, PLEKHA3, TTC39C, NUDT5, MBD2, ZNF354A, CD8A, FSAF1, SGTA, SLC7A4,
MUC5B, SIRPB1, CDH11, ACADM, PYCR2, PDP1, ZNF688, TUBA1A, SERPINB13, NLRP10, SMARCA2, IQUB, ZNF672, IRS4, IL37, SBNO2, USP2, CD96, RNASE6, TNS4, RETREG2, TBCC, PHGDH, CLIC1, ALS2,
STXBP4, LCE1B, ATAD3C, PLEKHG1, CRYBG3, EBI3, SLU7, RPS21, NYNRIN, TMEM71, UTP20, OR5B2, KCNJ4, LEUTX, RFX5, TRMT13, HPRT1, MINDY1, LILRB3, ARPC2, OR6K2, ZNF593, NDUFAF1, CDK6, BET1L,
PDE6D, LGI4, MTERF4, PTS, KRT40, TBX3, PHYH, DEFB1, PXYLP1, RNF17, ADAT3, ETFB, PHLDB3, FHAD1, PLB1, TGOLN2, MBD6, SLC25A47, METTL9, FNDC4, RPH3A, PLCB3, GIMAP1-GIMAP5, APBB3, DPF3,
CD300LB, C8orf58, CAPZA3, C1QL4, CCR8, DHFR2, TRAV26-2, PDE4A, INSM2, TTC17, ADGRB2, TRAJ47, SP6, ST8SIA4, MBLAC2, APOBEC3B, SPTLC2, CEP72, SLC6A11, RCBTB1, CMTR2, DMC1, TMEM138, CMPK2, MTRNR2L1,
PHC3, TRIM4, C18orf54, STAC3, UBTD1, OSBPL10, HELT, ARHGAP21, AQP6, GRIA1, CFAP418, PCED1B, CDK11A, DBN1, RAI2, GINS3, EBF3, LUC7L2, SIGLEC14, EDIL3, SLC35F5, TERF2IP, DNASE1L1, HSPB2, SPAG7,
PSME1, TRBJ2-5, ZBTB37, CORIN, WDR27, TFB2M, ARPC5, MCHR2, XAGE5, BBS7, KANK4, SPAG16, DVL1, HKDC1, SLC30A2, RPP40, GCSAM, MPZL2, RTP2, CLASP2, AP3S1, SERPINB12, FBXO31, SPEM1, BRWD3,
CFHR5, CD79B, CYP1B1, OR13J1, ATP6V1G2, ERICH6B, ERFL, ZNHIT3, SMAD4, SLC6A6, OR5AK2, BEST2, ABHD12B, SNRNP200, LRRC8D, TMEM255A, SMARCD3, ATP6V1E1, ZFYVE19, MPLKIP, SCNM1, TBC1D23, THAP10, ARRB2, LPAR2,
ZNF75A, IGHG3, TRIM65, RWDD4, ZNF93, RRAGB, MAGED2, WDR11, AP3S2, RRAS2, H2BC15, SURF2, TMEM141, ACAD9, RHOXF1, LSMEM2, CNPY1, MYD88, FEN1, ADRA2A, TTLL3, NLE1, OR5T1, IZUMO2, CRABP1,
NCAM1, QPRT, CSDE1, REG1B, ATAD3B, MIS18BP1, TRAK1, AKAP1, SLC26A7, DMAP1, ANKLE2, CHRNB1, TRAJ35, BIVM, AK2, RELL1, OR1Q1, DHX16, FRMD5, SPATA2, CTSK, MAML1, GIN1, DCDC2B, MGST2,
PKLR, KRTAP4-4, B4GALT7, WASL, CYP4B1, NDUFS5, PIP, RTP3, SFSWAP, STYK1, FAM135B, RBM48, WSCD2, BCDIN3D, SLC37A3, HNRNPUL1, CACNG8, GLI2, ULBP2, MRPS9, FGFR3, SIGLECL1, JUND, OR10X1, USP13,
YTHDF2, RYR2, RAB9A, RAB29, RGS21, RASA1, BUB1B, BAZ1B, PCDHGA10, RNF208, MMP17, RPTN, FIBCD1, DHX36, MMP24OS, RGS3, SSNA1, C17orf58, NPC1, SPATA31D1, MOSPD2, MFNG, CENPA, TMEM222, NBL1,
OR52E2, TNPO3, ZPBP2, SOAT1, FGF13, RGS7, CRYBA4, ZNF275, SLC12A6, P2RY4, PCDHB12, GNLY, APCDD1, ADCYAP1, AXIN1, ZMAT5, HLA-DRB5, SEL1L3, RAVER2, ACCS, OVOL3, VPS28, MTPAP, RYBP, SULT4A1,
C16orf54, OR6C68, HYOU1, AXIN2, DNAAF19, CAPN14, APOE, MUC16, UBE2J1, SFTPD, ZNF670-ZNF695, ETFDH, CRELD2, RNF207, SEMA6A, ARL11, RPF2, KLHL25, CHTF18, ROMO1, MAFF, PYURF, ZNF805, SPC25, MDM4,
CD70, DDHD1, GPX3, TRGJP1, TMEM240, ATXN1, NANOS1, ZNF224, TRDC, ERCC5, RELCH, DMTF1, ZIC4, PRR35, ATXN7L3, DCP1B, FOXD4, TYW1, PIK3R1, CHST8, MTRNR2L12, FNDC11, AHNAK, PYCARD, MSH6,
DTNA, UGT1A3, TMEM200B, DPEP2NB, MTARC2, CSNK1A1, PIK3CA, FXR1, BCAP29, LILRB1, KCP, DIS3L2, FECH, SNX18, NME2, OPRPN, ZNF492, ST6GALNAC5, NPBWR1, GTF3C5, PCDHB3, NUAK1, IGFL3, NANOG, MYH7,
MIA, RNF213, SRRM1, CSNK2A3, OSBPL5, POM121C, SIDT2, RRP36, NPIPB2, ABCF2, KLF13, SERPINB5, SLC25A51, HYCC2, RPL35, KRT19, MISFA, PIM1, SLC25A19, SPATA31F3, SUMO4, MAPDA, RHEB, LAMB1, TNNT1,
SFTPA1, ADPRH, KLHL8, CA1, GADD45A, KLHL29, LY9, COLGALT2, SRSF7, FBL, CFAP144, NCK2, CD63, S1PR3, POMGNT1, LCA5L, GEMIN7, RECK, ZBTB10, MRGBP, KRT76, GINS2, FIRRM, SLC30A9, SSBP3,
FAM24A, SRD5A2, CEP290, TMEM102, GEMIN4, NME4, CENPW, MYL12B, ZNF460, EIF1AD, TRAF4, JOSD2, TUBB3, PON2, CRYGS, MYBL1, SPEF1, GABRA2, CARD18, FAM171A2, TBC1D3H, MPV17, MTRNR2L4, PNMA8C, TMEM67,
UQCC2, SHPK, ZNF625, RCBTB2, EIF1AX, CLN3, UPK1A, EPN3, KCNH6, CIPC, LIPT2, LGALS16, OSBPL1A, DPY19L2, UBE2E3, DGKZ, SERINC1, GUCA1A, ZNF800, ZG16, C9orf152, CEACAM18, PIGS, FCGR3A, PRSS53,
AP3B1, PPP2R2C, SYCP2L, ITLN1, ROCK2, C1QTNF6, CMTM5, SF3B5, TAF13, ATG2B, KLF17, TIGD2, CC2D1A, KRTAP5-6, UBE2O, BARHL2, MS4A15, OR5H14, FPR3, MYRF, MPST, BOLA2, ZCRB1, RNLS, CCDC88A,
GABARAPL1, FMNL2, ACKR1, ZNF423, RAB15, DNAL4, CDHR2, ARL2-SNX15, PCDHA3, TP53I13, UPRT, FAM163B, PTTG1IP, SPATA9, CIMIP2C, SP3, TLR4, SLC25A6, ABHD8, FAM124B, CDH15, TPST2, HSF5, CFAP58, C20orf141,
FBXO34, CADPS2, PPP1R13L, C1QTNF7, KLC1, KRTAP2-3, MTMR8, SLC36A3, TRAJ53, RRAGD, KLF1, MVP, DDA1, IGFBP4, CDRT4, FAM220A, RWDD3, KNOP1, FBXL15, CENPL, CLEC11A, RBM12B, FAM78B, PDS5B, ATP6AP2,
PPP1R16B, DCTN6, CHRM4, UBN1, CKMT2, IPO4, PRLH, PRPF31, STEAP4, MIS18A, DRAXIN, KAT6A, CRYGB, RGMA, TRAV30, PNPLA7, CLCA2, ATF5, PLAC1, PRR34, SYNGR1, CD36, FAM240C, FGF3, RAB8A,
FSIP2, ASB10, TBC1D1, GATA4, DCAF10, ZWILCH, ZNF12, RPP14, IMPA1, PDPR, SMIM12, UPK3BL1, PCDHB9, AKAP14, EDDM3B, CLEC4E, NKAIN4, HSPA12B, RBPJ, TOMM7, ZNF554, SUMO2, COCH, SMN1, YTHDC1,
ANXA1, CFH, SLC26A2, TRIM3, TRAV10, C3orf52, PROSER2, ARK2C, GCGR, SAMD14, RPIA, KCTD2, STARD6, PCLAF, B3GNT9, CD72, TMEM221, ADNP, PIK3C2A, NUTM1, CELSR3, FAM114A1, LYPLAL1, ATAT1, SV2B,
NKRF, ARNT, CEBPZ, NCKAP1, PAM, PHETA2, KLKB1, ADAMTS14, CYP2D6, RAB11B, EMX2, MYL4, KIF13B, FAM221A, GJC3, NKG7, TYW3, PABPC3, CALM1, STT3B, ZFYVE27, PAPSS1, MPEG1, TLR3, TMTC2,
TRBV6-5, HOATZ, CRELD1, BHLHE22, SATL1, KRT82, ALG12, XYLB, NCF4, TOR2A, ASB9, VKORC1L1, DONSON, ZFP64, ZCCHC18, MPC2, CCDC197, NDUFC2-KCTD14, RAB39B, TP53, AKIP1, CIBAR1, CEBPG, ZGRF1, CYB5A,
PTK2B, COL5A3, SUCLA2, SLC35A1, AIDA, ORM1, CATSPERE, ZNF781, LCA5, PSRC1, FCGRT, ZNF397, LRRC70, COPB1, IFT172, ZP2, IL17RD, CLDND1, SENP8, TMPRSS11D, WNT3, CYP1A1, ZCCHC10, PHAX, C19orf18,
B4GALT6, ERV3-1, BMPER, SNAPC4, SDHAF1, ATP6AP1, PLEKHH3, MTNAP1, KRTAP4-5, KIF13A, CNN3, GGA2, GSDMB, MLANA, RABL6, TENT5A, FLYWCH2, MFSD6L, ZNF510, ERMN, IPO13, PSG9, KBTBD7, NLRX1, WFDC10B,
HRH3, FANCG, KRTAP6-3, SPMIP1, ACTBL2, TMEM271, CNOT12, JUNB, MRPS28, CORO2B, ZNF746, NANOGP8, CLGN, USF3, UNK, KIF26B, CCDC82, CARINH, SEPHS1, ANKEF1, PSMB8, SVIP, SEC14L4, SLC25A5, TSEN15,
PFDN2, ZNF501, RBP7, GSG1L, CWF19L2, PDGFA, GAS2, MTSS1, GLI4, NR1H3, LGR5, CALCOCO1, ZNF561, JTB, ANKS4B, GORAB, SOSTDC1, CAPN12, APOOL, AMZ2, GABRP, TAGLN2, RIIAD1, MC5R, TMEM132A,
CA3, CD47, CTNND2, EFNA3, BNC1, PSG5, RAB25, ANKRD50, JPH1, GCN1, CCDC69, TMIGD2, SH3PXD2B, AVPR1A, SIGIRR, VN1R2, ABHD18, CD247, PXMP2, MBD3L1, GPX1, FAM161B, RAD21, PCDHB15, NDUFV1,
SFMBT2, IGLC7, CCT8, ARAP2, CDKL5, RCC1, SCHIP1, WDR62, IL1RAPL1, GARIN1A, TEN1, PDZD7, PALM2AKAP2, DNAJC9, ARMCX1, TWIST2, USP43, ALOX5AP, HAGH, PRR25, ZNF705A, PXMP4, ABCA10, KREMEN2, PTGDR,
UPF1, PRKCSH, TBC1D31, SMIM33, ZNF100, SPAG8, HMG20A, PTH2R, ME2, DNAJC18, CTDNEP1, ATRN, MRFAP1, QRICH1, TRAJ20, CCNB1, UQCC5, ATAD3A, TMEM86A, NUP62, DCAF12L1, TRMU, ENO4, SKI, PEAK3,
POLD1, BNIPL, CCND1, CTSE, CD81, TTK, MATN3, WWC2, RNF187, PSMD9, MOAP1, CCDC140, HCAR3, SREBF1, TLE4, EPO, RAB31, CEP85, IL10, KCNN1, STOX2, TMEM35A, ZSCAN1, PRR23A, NDP,
AGTPBP1, GPC5, B3GALNT1, MAGEA10, LAIR1, GJB5, SFTPC, C1orf50, DTX4, ABCB6, CXXC4, EYS, PNLIPRP3, SLC25A15, TBX6, ZFP90, ZBTB39, NABP2, NGEF, MTUS1, GULP1, SPATA12, PNPT1, DLAT, IMPA2,
MCUR1, ZNF235, MATK, CNTLN, SUGCT, HOXA10, UNC80, ZNF91, RELN, NUP205, STARD4, ELOA2, MRPL32, TMEM200C, TARM1, CERS4, CNOT6, VPREB3, OR13G1, FGFRL1, KLK6, SRGAP2, KRTAP13-1, KRTAP3-1, DECR1,
DPT, SCP2, AGRP, DMAC2L, CIART, CRISP3, FIZ1, GSTM3, LRMDA, ID1, HLA-DRB1, ATP5MG, KRTAP4-7, TNFRSF4, FGR, CDK10, POPDC2, HOXC6, MAP7D1, TOM1, IQCB1, CD83, GDPD1, HMGA1, NUBP2,
OR6S1, NEK5, PASD1, NFIX, PCDHA4, CEP120, ACBD7, AURKAIP1, KMT5B, CYP19A1, EPHA10, FILIP1, CACUL1, INPP5K, FCMR, REXO4, SPPL2A, NOBOX, SHARPIN, ALG14, SMG9, EXOC3, CCKBR, FBXW10B, LIMA1,
RSBN1, CCNI, MMP15, CIT, KCNA10, UBP1, DEFB115, ELMO1, BRD7, EDC4, MNAT1, RAD52, SNAI2, SRGN, CUEDC1, IGLV3-1, POLR2F, SEC62, CEBPD, APEH, NIBAN2, DEFB129, FAM174B, NPM3, CRYBB3,
USP54, GEMIN8, ASIC5, CELF1, NAPSA, GXYLT2, RPLP0, PJVK, NUDT22, TMEM169, ASPSCR1, ZNF343, PCDH7, NPRL2, CLDN1, CUL4A, SLC33A2, KCNK9, ACSF2, OR10H5, CCDC116, PIAS1, PGM1, TIMM10, SLC35B4,
ADAMTS13, KLRD1, SMOC1, KLK14, CKS2, SPSB3, ANKRD12, SH3TC1, KLHL40, UBE2E2, TRIM11, TP53BP2, ATPAF2, NDUFA13, C22orf39, TRIM52, CFAP90, ADRA2C, TRIM41, RNF166, GRM3, FANCM, PKMYT1, THOC2, TMEM120A,
EIF3G, CCDC88B, GPR21, OR4C16, HK3, C19orf85, ABCG5, ZFC3H1, RAPSN, DCUN1D2, JAGN1, GPR39, CTDSP2, SPTB, OMP, SCFD2, GATA1, ANKRD10, LIN28A, TRGJP2, SCT, CROCC2, OBI1, LORICRIN, NSUN6,
SLC5A12, DYNLT2, KRTAP5-9, SPTBN2, FCN3, TUSC2, KMT2A, RNF148, BNIP3L, HECW2, SERPINB2, RXRA, CDK4, PLXNA2, ANAPC5, ZFY, METTL6, APOD, NUP155, SSBP4, SLC16A9, VIPR1, GBE1, PLD4, ULK3,
NHLH1, SNX12, RRAGC, CHMP2A, UBE2M, SULT2A1, IGKV2D-40, SLC25A42, TTLL4, PLAAT4, IFNAR2, BLOC1S5, NLRC5, RPS6KA2, CDC26, OR11H2, ADAMTS9, CSNK1E, DDR1, MAGEC2, PCP4L1, BARHL1, CRYGA, ZNF346, C1orf198,
SRSF4, USP10, SOD1, RAB27B, POLR2L, ZNF483, BABAM1, CPXCR1, ING4, PIK3CG, PARP9, PRAP1, RPL35A, FGD3, KCNJ16, LRCH2, SLPI, CCDC30, TMEM192, EZR, C1orf87, SLC41A1, NTAN1, FAM53C, CSN1S1,
HEATR5A, NFKBID, ITGB1BP1, EIF6, LRRC59, TCF23, GRHL2, TRPT1, GPR61, PHC2, LXN, UQCC1, SLC51B, NDUFAF8, SLAMF7, TSPO, KRTAP21-2, GPR107, SFT2D1, PRRX2, EN2, COX5B, KCNG2, CBR3, DNAH10,
CNTRL, ST8SIA3, ASB12, H2AX, ELF1, KLHL1, LDLRAD3, COX8C, HHIPL2, KIAA0586, ACAD10, CACNG1, CIMIP1, FKBP2, INTS14, APLF, MED8, BSND, SRSF3, ARID4B, NIF3L1, BTBD3, CDC14A, SLC38A6, NIPA2,
ATP6V1H, REEP4, NUDT21, SIDT1, KRTAP9-2, LRG1, MBTD1, ZNF416, PIK3R4, CCL26, CYRIA, HSPG2, TRIP6, TNFSF11, HGF, KCNC3, FCGR3B, GABRD, SLC30A10, PTPRN2, DCP2, RAB34, PLD6, SASH3, NLGN2,
CRYGC, PLEKHA1, EGFL8, TEX35, TRAJ32, CCDC149, CERS3, FSD1L, GFM1, ABCD1, MMS22L, CSF1R, TMEM68, CRHBP, ANGPTL6, TMEM145, RTL8C, VANGL2, CD2, UBALD2, CEP68, PYGO2, ECRG4, FAM221B, CBX7,
FGF18, ZNF517, OSGEP, SLC17A1, LCE2D, SSU72L6, MAP1A, ODAD1, GUCA2A, IL10RA, SDF4, TIPARP, NKX6-1, FSTL5, PARP2, RHO, MIB2, GPR37, ZFP36, CTIF, FAM241B, RAP1GAP, TULP3, EXT1, ZFP28,
FOXG1, SLC5A6, AQP1, LAX1, KRTAP10-10, KPTN, ARC, TBCEL, NME6, TRIP4, NUBPL, CSAG1, ABCG8, USP30, MYH15, MYOM2, RBM3, ZBED2, SIGLEC11, CDK3, MTRF1, RTCA, C11orf16, IL16, STRADA,
CPA5, PAQR8, HMG20B, ADM5, FAM209B, NSMAF, C5orf24, OTOP2, ZNF649, NDUFAF3, SPRR2G, LOC102724159, TRAJ50, CBY3, FBXL3, OR6C1, DENND11, RESF1, CCNH, TRIM64B, GAMT, PROB1, STON2, RBM38, PSME2,
CUEDC2, EEF2K, CSHL1, TAF1D, KLK5, INSC, DNTTIP1, TRDJ1, MAGEB5, C1QBP, SLC10A3, CHD7, TMEM132B, ACP3, MORC3, TXNDC5, LBHD1, GPN2, CDCA8, NFATC3, SBK1, MOGS, BPIFB2, KERA, GH1,
FRMD6, MRPS34, TRAJ34, SCARF2, ATOSA, ADAMTSL5, FBXW9, FEM1B, GIMAP4, TRAV12-2, APOC3, PHIP, GPRC5C, ARSK, ARID3B, GALNTL5, NREP, TMEM50B, GRXCR2, LCE2B, SLC25A40, OAS2, STX18, SNRPN, PLEKHM1,
NCAPD3, TUBGCP2, RB1, SLC25A23, UBE2I, ZBTB41, JPT1, CNOT11, UPP1, CDC42SE2, PRSS36, CIAO2A, LHB, LIPN, INSIG2, CD302, IGLV11-55, PHOX2B, CPHXL, CSNK2A2IP, LY6D, FRA10AC1, DIMT1, RAMP1, IGF2BP3,
FBLN1, OR6N2, ZNF503, TEX13A, RBM42, DBF4B, PLOD2, HOXD4, ATG2A, CATSPER2, ARFGEF2, ERN2, DIPK1C, TLX2, ARHGAP33, ESPL1, ACP1, SPDYC, BCL2L1, UNC45B, SPX, CIRBP, ATP6V1G3, SNX8, EIPR1,
HYKK, TAF5, SLC15A4, DCD, ANKRD31, LIMS2, ARL16, NPAP1, DEFB121, SEC24D, AADACL3, MTUS2, ZGPAT, ELK4, HERC2, SNTN, LOC114841037, PIEZO1, KCNJ5-AS1, SOX30, DENND2D, DLK2, AIFM3, MYADM, FDFT1,
NET1, RTL5, MZB1, C7orf33, AOAH, TMEM86B, TAF8, FCRL5, TBC1D2, SUN3, AKAP8L, CARTPT, NAA11, LOC102724652, CACNA1B, ADH6, SNX33, RPAP1, C11orf87, FUCA1, ONECUT1, COL11A2, DIAPH3, LPXN, CTBP1,
IGLV2-14, EPHX2, PET100, SPECC1, CYTIP, ZNF30, BPIFB4, TIGD1, GNA13, SYCE3, RGL2, QKI, USP17L18, DEFB134, HBQ1, ATP5MC2, MTSS2, PRRT1B, LAMTOR3, HAMP, MACIR, TRPM4, TGFB1, CFD, GTPBP10,
CLIP2, IGHJ4, WBP2, CLCN4, CDKL2, MTURN, PHKA2, C14orf93, WFDC12, ARL6IP4, GASK1A, ARL17A, NECAP1, DKK1, ZNF821, RNF25, FKTN, SS18L1, OGA, HERC6, SUPT16H, GCDH, ZYX, ZNF320, DCUN1D4,
FAM13B, CHPT1, TSNARE1, ELANE, CIRSR, AARS1, MTCH2, CEACAM4, DNAH9, KCNK16, CD59, C11orf42, PALD1, FAM187B, LHX3, TSSK4, CCNO, MGP, YBX2, CASTOR1, MINDY3, SRGAP3, TCHP, FBXO36, KRTAP9-8,
CIB3, ZBTB44, VIT, SACK1E, CDC5L, ECE1, SOX4, IL9R, ANKRD16, BECN1, SPRYD4, MAP4K4, CTSL, C2CD2, PLK2, TMEM150A, ZCWPW1, USP25, LGALS9, RPL34, RBM15B, SPTBN1, C2orf66, RBMS3, PER1,
EFCAB13, TET1, OR6F1, MTRR, TMBIM4, SLC35F6, AGR2, LAPTM4B, RGPD2, TRAV20, LACRT, SFRP5, GNG2, ZC3H15, VWA2, KLHDC2, REG3G, RPL19, GRIFIN, FAM184A, SLC30A4, OLIG3, SPMIP3, ULK1, TSLIG3C,
CUTA, RTF2, DES, CCDC102A, ALPP, BCLAF3, RNF40, SLC34A1, CCT3, TMC5, MEAF6, SVOPL, UBE2F, MEIS2, GNG10, MFRP, ZC3H4, TAPBPL, DLGAP3, TYROBP, NR2C2AP, CLTCL1, H6PD, RTN1, TMOD1,
RPA1, TEFM, HEXA, USP17L24, CSTF2T, MMP1, SLC22A10, CPAMD8, TIMM9, ABRAXAS1, CNOT3, GAL3ST3, TRAV40, RIC1, HSDL1, GRIA2, RPL39L, MEF2D, DUSP28, UQCC6, MIXL1, CENPB, DNAI3, KRTAP4-2, FGF5,
STK24, SYNPO2L, OGDHL, PP2D1, QRFPR, FADS1, ZNF658, UBA52, SRSF2, ZNF280A, STXBP1, BMAL1, IRAK3, FAM3D, DET1, TCF20, ACAT2, HDHD2, TPSG1, DRC7, IGLV9-49, ATP2B1, LTBP4, FMC1, PAN2,
BRSK1, GCG, C3orf80, ILK, LYPLA1, FRMPD1, TRIM29, RAMP3, POU4F3, XKRX, IRX5, TLL1, ADPRS, CDNF, NT5DC3, RNF169, HDAC9, KRTAP4-16, DCHS2, FCHSD2, MT1G, ZNF175, BCL2L15, STX4, TRAJ6,
NEURL3, PSME3, AMOTL2, DHRS4, SLC8A1, CMSS1, PRCC, SH3GL1, FRMD4B, NDFIP1, KRT23, SYT3, HOXA11, ADGRL4, THOC7, CACNB2, NRDC, SRXN1, XPO7, CCDC175, BTK, LGALS3, C5orf47, DISP3, SGPP1,
VIPR2, TNPO2, TMEM191C, NAA15, PRPF40A, PAK1, LRRC19, WARS2, CCDC22, MUC6, PRCD, ZNF526, TSPAN1, COL5A1, CHL1, PDE9A, CCDC171, RPN1, GOT1L1, OR2D3, ZNF350, VPS37A, CYP27A1, DLC1, HAPSTR1,
OR13A1, HAUS6, FAM216A, CETN1, SNX11, OR52I2, AADAC, GTF2IRD2B, LTO1, AFF3, MFSD11, CAPSL, FAM174A, MYH10, C5orf46, TRIM21, CCNT2, GPBP1, ADARB1, GFPT2, SRPRB, ABCD4, NUPR1, NEURL1B, TYW2,
PRDX3, DYNC1LI1, PFDN1, CDCP2, PRKD2, ATP13A1, MPP4, KCMF1, MYOZ3, TMEM200A, MYH2, GLIS1, PRSS35, ZNF25, ASB17, NBEA, LPIN2, IGLC3, MREG, NCOA4, COQ2, OR14A16, CKM, FBXO25, HTT,
PIAS4, DEF8, KPLCE, FERD3L, NUDT1, NOXA1, GYPC, PRB1, CA6, ITIH5, CTAGE1, SCRN1, PKD1L2, POMC, CCDC7, SAXO6, TAF11L12, GJB6, MAPK6, TEKT4, ARFRP1, TIFA, TPH2, PCDHA6, PARD3B,
AMT, GUCA2B, PAXBP1, C19orf53, ATP11C, CLCN6, SRD5A1, UBB, H3-4, TRBJ2-2P, RAB6C, GRIPAP1, TPX2, PDE1C, EMB, SNCG, IGFBP3, TRAV26-1, FAM228A, TUSC3, ST6GAL1, CDON, HSF4, CAGE1, PICALM,
FCN1, MTA3, PRKDC, LZTR1, PLEKHA6, CCL21, ATG9B, NGFR, POLR1E, WDTC1, MRPL52, IGLC2, SDR9C7, RPL36A-HNRNPH2, BDNF, PLPP4, GAS2L3, LGALS3BP, ENTHD1, SPINK6, ANKFN1, DLEU7, RAD51B, HOXD9, IDH3B,
SLIRP-OT1, SLCO6A1, HEMK2, KRTAP10-3, RALBP1, TMED6, ANKRD28, PATE2, TPH1, SERPINB6, PNO1, GSTP1, RAB40B, MBLAC1, C8orf88, CXCL9, NARS1, NECTIN2, ISOC1, PGLS, GPRASP1, DGCR8, ZPLD1, VEZF1, C19orf67,
PPP1R9B, UGP2, PCYOX1, RNASE12, ADAM30, LHCGR, OFD1, AQP8, ZNF662, GRIN1, RASL10B, REEP5, TMEM11, DNAAF1, C1QL1, LOXL4, VWA5B2, CD84, SYS1, PRMT1, PRR5-ARHGAP8, P4HTM, CHST1, GCA, ZCCHC14,
OTUD1, NLGN1, SLC25A34, TRAV4, BMF, GPR151, EPHA1, ATP1A2, TMEM269, NT5C1B, CHAF1B, RFPL1, CNN1, B3GALT5, EXOSC1, ADSS2, WWTR1, ANKRD7, GFRAL, ADAMTS16, NID2, MOG, LIN28B, TENM1, MYH7B,
ZNF366, CCNQ, ST3GAL3, SELENOH, EMX1, EPHA2, PIK3CB, SLC51A, TRIM25, L3MBTL1, KL, FAM151B, CAMSAP3, ST3GAL2, TMEM94, NMUR1, ZNF587B, SCARA3, GDI1, ZNF562, KIAA2012, MCM2, SPACA5, HTR1D, KRTAP2-4,
ATF6, CTPS1, FABP5, SEMA3C, RPH3AL, RPTOR, FMR1, NFYC, APOBEC3A, GKN1, UFC1, RILPL2, ZKSCAN2, FN3K, CIZ1, CRYBG2, RAB40A, TLN1, UBE4A, CST9L, YME1L1, USP50, C2orf80, DNAJC15, BTBD17,
TMEM207, PMAIP1, SACM1L, LDB2, CD7, SYT11, TDRD3, PDPN, CLCC1, PRDM14, ZWINT, SLC16A10, KLF14, SFXN5, CACNA2D1, ZBTB38, CRYGN, BCKDHA, DENND1B, GPR6, PREX1, TAX1BP3, HOOK1, RAD51AP2, ERGIC2,
TBX22, RIC8A, C12orf42, TBR1, OR8A1, KRTAP19-8, ZFX, FUZ, KCTD12, OR52M1, OR14C36, IGKJ5, MPI, METTL23, PXDNL, ETS1, MAP2K7, TSNAX-DISC1, SPATA19, ARG2, PRB4, LBP, CEMIP, LRRC26, MYOF,
NR2C2, VPS9D1, SNRNP40, KANK2, SLC26A6, RAX, RFLNA, POGK, THEMIS2, STKLD1, ZNF717, PKHD1L1, LMCD1, TFF2, CTR9, TMEM201, HOXB2, MTCL2, TMUB2, GUCY1B1, CENPVL3, CPSF4, SPTSSA, RNF181, NMUR2,
NSG2, STPG2, SEC13, IL12A, AMER1, FNTB, ZNF493, FOXI2, MSMP, ALDH8A1, ASCC1, DHRS1, ACTN3, ZNF133, SIM2, CDK2, UGT8, RNF113B, NDST2, COL24A1, ZFTA, HOXC13, FAM32A, DNAJB14, MRPL34,
TMEM25, GIGYF1, STAG2, IGKV1-8, HSBP1L1, CD300LF, RHBDF2, RAB36, PCIF1, GNAZ, PDGFRA, CD69, MYBPHL, DDOST, KRT10-AS1, DHFR, TNNC1, ZNF396, NKX2-3, MKNK2, ADCY10, HAT1, SCUBE2, SMPD4, CLPSL2,
MAGEL2, PODNL1, SLC26A11, MTTP, ELMOD1, CKAP5, YY2, CARD11, TNFRSF10D, ACRV1, KCNA3, ARSL, ABTB2, ZNF274, CNST, SLC6A2, ACBD3, CCAR2, CDC42EP4, AZGP1, ZMYM4, ITGAD, GSAP, DHRS7C, VWDE,
CCDC120, TEF, FOXL1, RARRES1, TCF7L1, HSH2D, SFN, LRTM2, CELF3, CNGA4, TYK2, GUCY2C, PRPS1L1, F2RL3, NOL9, UNC5B, ECHDC1, MAML2, ATP5F1C, PGM2L1, TMUB1, ZNF148, DMWD, TRAJ1, TLX3,
PITX3, ARHGAP17, IL12RB2, PLXNA4, NUP188, SLC43A2, SWT1, ZNF775, HTR3E, ZNF281, CRNKL1, NDUFS2, KCTD11, PURG, ERICH4, RNF130, FAM110C, TDP2, DUSP3, C9orf40, WFDC3, SPANXN1, NAT1, SLC22A23, PHF21A,
ZNF76, MYO18B, TSPAN33, ICE2, NCEH1, RGS8, CALHM2, ZNF331, RBM33, TPD52L3, LITAFD, STK31, SUPT4H1, PVALEF, TRBV6-6, ZNF322, SPINK2, LGALS1, PTGES3L, ITPK1, IL17REL, PIBF1, PARP15, WDR17, DNAI1,
NAV3, ZNF560, ZXDC, NDNF, SP7, FGFBP1, PARP16, ST8SIA1, TMSB15B, OTX1, FARSA, SUGP1, GSTCD, ZNF114, ZNF563, SPOCD1, PPP1R1B, CCN5, PFAS, RBMXL3, METTL13, ALDOB, CDC50B, ASMTL, SPMIP6,
LIMK2, ZNF823, LRRTM3, RTN3, JAKMIP3, FCRLB, ZNF778, QPCT, ADARB2, IMMT, FOXR1, MAGI3, DYNLL2, ERAP2, LIF, TRAV7, CDIN1, COX6A1, BCAS2, LY6G6D, UBL7, MKRN2, ARHGEF40, SETD1A, FAT4,
TSPAN12, FRMD3, HNRNPH2, PELI3, CLCN1, ATP1B2, MTO1, PCDHGB1, ZNF480, PRPF19, GOSR2, PANX3, COG1, MYO10, DEFB125, ABRAXAS2, CDH24, TGS1, GRIN2A, GAP43, MRPL20, TMEM109, HDAC10, PYGO1, CT45A1,
SBF2, GOLIM4, PLEKHB1, AKAP10, RPL3, CDH12, INTS12, FGFR4, CCL25, TAF9B, SEMA4G, RSPH4A, PLEK, ATF7, IFNAR1, CELF4, IRS1, LRIG2, PBRM1, HEY2, WDR5B, MS4A2, ACR, SMTNL1, OAZ3,
CCDC187, CCSER1, MEIS3, RFPL3, TMEM18, CAMK1, PPP3CC, PPM1G, TUBB1, GINM1, POF1B, FAM222A, LYZL1, METTL26, PIAS3, GSTM5, CILP2, GNB1, SLN, NTRK1, YBX3, TMF1, RRN3, NAIP, MYT1,
STAT3, MT4, SENP2, NT5C, PDHA2, HOXC4, HAUS3, GAL3ST2, KAT6B, C12orf71, RANBP3L, TBKBP1, GLYAT, NDUFS3, TEAD3, CTSC, D2HGDH, FLG2, NOA1, EFL1, CDK14, ANOS1, F9, MAP3K5, RAB43,
ZNG1A, NEK11, IL17D, FBXL14, MOK, IFNA21, ARHGEF7, TIAL1, SLC24A4, C1S, GOLGA5, KPNA4, OR5B3, MAML3, ZNF592, CSNK1A1L, CA2, SCTR, TMEM252, TACR3, SELENOT, ACMSD, EVI2B, TMC6, VPS37D,
NACA, OR10A5, ACOX1, BTBD16, MSL2, C1orf216, PNPLA2, LIMD1, DCTN2, RUSF1, CSPP1, ALG1, CREBBP, TRBJ2-7, NFIB, CCDC83, MAF1, F2RL2, ACO2, FAM168A, MSMO1, SEPTIN11, IL20RB, MEIS1, GJA10,
AKR1C4, ELF3, MRPL27, ANO10, TUBD1, ZNF23, ZNF771, SPIN3, OR6C70, SIX1, TRERF1, RPS18, PDE8B, KCNQ1, ZNF585B, KCTD13, TMEM33, COX11, ZP3, TENM2, WDR19, TRAV25, LRP8, OR2T33, RAET1L,
MLYCD, SLC22A2, APCDD1L, NT5C3A, S1PR4, BCL2A1, JPH3, GPAT4, RNF38, UBE2N, SNAP25, AFAP1, ASPN, LENG8, SKP1, ZNF221, RBSN, SSR2, SPRTN, NPVF, NUFIP2, TOMM70, RAD9B, B4GAT1, CASP12,
ZNF732, PAQR4, HCK, WNT2B, PPCS, PKIG, ZMAT1, TIMM10B, TRIM61, MYL5, BAZ2B, THOC3, STX17, KLHL32, IRF2BP1, IL31, WDR72, TNRC6A, YY1AP1, ANKRD34C, HIP1, KLF6, ATP2B3, TRBV10-1, CHID1,
ZNF354C, PIMREG, MRPL12, HLA-DRA, GLMP, ACTN4, GRIN3B, SLC6A20, SMIM21, SMARCAL1, DELE1, IFT88, MCAT, C5AR2, PSMD2, C4BPA, RNASET2, IL11RA, DENND5B, CPSF2, TMEM230, TMEM179, RBM44, CHPF, OR1C1,
EPGN, TRAM2, BLACE, HOXC12, USP42, TRPV5, NECTIN1, ARSB, SSTR2, POLR3C, ARMC10, PGBD2, MT1A, PLA2G12A, FBXO5, PIKFYVE, CALML5, KRAS, MAP6, ARGLU1, NALF1, NDUFV3, LZIC, PAH, CCER1,
SCAPER, ATP6V1G1, ARHGEF12, GABRB1, HHIPL1, TSPAN31, NEURL4, LCN15, TAOK2, FOXD3, GGT7, PBDC1, TRAJ41, TSG101, TDRD6, SPCS3, PTPRE, ENAH, DBP, IL26, RNF14, RBM28, FCER1A, SACK1H, TRIM9,
SMIM9, CTNNBL1, RFESD, ZNF276, OGT, SNX17, CCDC25, ZNF468, HDAC4, OR2G3, AGAP6, P2RY6, SCAF11, ENO2, TMEM158, HS6ST2, PDLIM1, SH3BP1, DYDC2, IGHD3-9, SPMIP4, PIP4P1, TCERG1L, DPH2, LINGO3,
EIF3J, SMAD3, C1orf115, KBTBD8, CNTN4, ZNF491, ABCD3, LARP4, TBCA, GJD2, AP1G1, ATXN10, DZIP1, ERICH5, HAS3, COMMD5, USP46, ELOC, KHDC1L, ZNF10, ABCB5, CALN1, PDCD6, ACO1, ZCCHC3,
PADI1, CNTN1, PRR14, PCSK7, CTXND1, OMG, KATNAL2, SURF1, SHFL, SRSF12, LRRC69, CATSPERD, TSR1, ULBP1, SIX6, TNFRSF9, TNFRSF13C, HSPA1A, DOK2, VNN3P, BFSP2, GPR176, MTRNR2L3, ZNF213, LCOR,
CCM2L, TTF2, ARHGEF1, EML2, IGHE, PSME3IP1, REEP3, HP, C1QTNF9, RPS20, ZSCAN12, ATG4D, CYP51A1, ATRAID, ING1, HMGCS1, BAP18, ANO1, LAD1, ZBTB42, PPP1R3F, GDF2, EFCC1, CCNJL, ZNF614
